Organism: Homo sapiens
Source: Enrichr library Virus-Host PPI P-HIPSTer 2020
Set type: human proteins that interact, or are predicted to interact, with a virus or viral protein
Resource: http://phipster.org/

Genes (29):
YWHAH, CSNK2A1, HSPA4, CALM1, VARS1, PIK3R1, YWHAE, STAT3, ATM, HSPA8, BAG3, CDK2, BRCA1, APP, PSMD1, SFN, EP300, B2M, PXN, YWHAG, ESR1, GSK3B, YWHAQ, YWHAZ, EZR,
HSPA5, CUL1, YWHAB, MSN

Gene list: Dengue virus 3 anchored capsid protein C (gene: flavivirus polyprotein)
